Set: Positive Regulation of Gene Expression (GO:0010628)
Species: Homo sapiens
Database: Enrichr library GO Biological Process 2026
Set type: genes annotated to a Gene Ontology biological process
Resource: http://www.geneontology.org/

Genes (424):
ABCF1, ACTA1, ACTA2, ACTC1, ACTG1, ACTG2, ADAM19, ADM2, ADRA2A, ADTRP, AFDN, AGO2, AGPAT1, AGPAT2, AGR2, AGT, AKT1, ALKBH1, ALKBH4, ALOX12B, AMH, ANGPT1, ANK2, ANK3, APP,
AR, ARID5A, ATF2, ATF4, ATM, ATP13A2, AVP, AVPR2, BATF, BCL3, BMP2, BMP4, BMP6, BMP7, BMPR1A, BMPR1B, BMPR2, BRAF, BRCA1, BRDT, BTN3A1, C1QTNF1, C1QTNF3, CADM1, CALCOCO1,
CALCR, CARD9, CCDC88B, CCL2, CCL3, CD14, CD28, CD34, CD36, CD3E, CD74, CDH5, CELF1, CIRBP, CITED1, CITED2, CLDN19, CLDN3, CLDN5, CLEC6A, CLEC7A, CLEC9A, CLU, CNTF, CPEB3,
CRP, CRTAM, CSDE1, CSF1, CSF2, CTCF, CTCFL, CTSH, CUX2, CXCL8, DDRGK1, DDX3X, DGKQ, DHX36, DKK1, DLL1, DLL4, DNAJA4, DNMT1, DNMT3B, DTNBP1, DYRK1A, E2F1, EEF2, EGF,
EGR1, EIF2AK2, EIF2AK3, EIF3C, EIF3E, EIF4A3, EIF4G3, EIF6, ELANE, ELAVL1, ELAVL4, EMILIN1, EPB41L4B, EPHB2, EPHX2, ERBB2, ERCC6, EREG, ERN1, ERP29, ETS1, EZR, F3, FBLN1, FCER2,
FER1L6, FGF8, FGFR4, FGR, FMR1, FN1, FOXD1, FUBP1, FUBP3, FXR1, FXR2, GAS6, GATA2, GATA5, GCGR, GJA1, GLMN, GPER1, GSK3A, GSK3B, GSN, GUF1, HABP4, HAND2, HCFC1,
HDAC1, HFE, HGS, HHLA2, HIF1A, HILPDA, HINFP, HMGA2, HMGN5, HNRNPD, HNRNPLL, HOXA5, HOXD3, HPN, HSPA1A, HSPA1B, HTR2B, IAPP, ID2, IFI16, IFNG, IFNGR1, IGF1, IL10, IL13,
IL15, IL17F, IL1A, IL1B, IL21, IL26, IL32, IL33, IL4, IL6, INHBA, INS, ITGAX, ITGB8, ITK, KAT2A, KLF4, KLRF2, KRAS, LAMP3, LAMTOR5, LARP1, LARP1B, LARP4, LARP4B,
LEF1, LGALS9, LGALS9B, LGALS9C, LILRB1, LRP3, LURAP1, MAP2K1, MAP2K2, MAPK11, MAPK14, MAPK8, MAPK9, MARK1, MAZ, MBIP, MED1, MED23, MED26, MEF2C, METTL14, METTL3, METTL5, MIF, MITF,
MLLT6, MRGPRX2, MSN, MT3, MTOR, MUSK, MYC, MYCN, MYD88, MYLK2, MYOM1, NAMPT, NAT10, NAT8, NFAM1, NFE2L2, NGF, NIBAN1, NKX2-1, NKX3-1, NOG, NOS3, NOTCH1, NOX5, NR0B2,
NR5A1, NR5A2, NRXN1, NSUN5, NTRK2, NTRK3, NTS, NTSR1, OCLN, ODAM, OGT, OLFM1, OSR1, OSR2, OTUD6B, OVOL2, P2RX7, PABPC1L, PADI4, PARK7, PASK, PAX6, PCIF1, PDCD10, PDCL3,
PDE2A, PDGFB, PF4, PGR, PHB1, PID1, PIK3CB, PIK3CD, PIK3CG, PIK3R1, PIK3R3, PIP, PKP1, PKP3, PLA2R1, PLCG2, PLD1, PLSCR1, PLXNB2, POLDIP3, POLR2A, POU3F1, POU3F3, POU4F1, PPARG,
PPARGC1A, PPM1F, PRKDC, PRKN, PRMT1, PRR16, PSEN1, PTGER4, PTPN22, PYM1, RAB27A, RAMP2, RAMP3, RBM20, RBM22, RBM24, RBM3, RBMS3, RDX, RELA, REST, RGCC, RHOXF1, RHOXF2, RHOXF2B,
RIGI, RIMS1, RIPK1, RLN2, RNF207, ROBO1, ROCK1, ROCK2, RPL26, RPL5, RPS27L, RPS3, RPS4X, RPS6KB1, S100A13, SAA1, SAMD4A, SCAMP5, SCX, SEC16B, SETX, SFRP4, SLC11A1, SLC24A3, SLC26A9,
SLC2A10, SLC38A2, SMAD3, SMAD4, SMO, SNF8, SOD1, SOX11, SOX9, SP1, SPRY2, SRPK2, SRY, SSB, STAP1, STAT3, STOX1, TADA3, TCF23, TENT4A, TENT4B, TENT5B, TESC, TFAP2A, TFR2,
TFRC, TGFB1, TGFBR1, TGFBR3, THBS1, TICAM1, TLE1, TLR2, TLR3, TLR4, TLR6, TLR9, TMEM119, TMIGD2, TNF, TNFSF4, TP53, TRAPPC2B, TREM2, TTBK1, TTN, TWIST1, TXK, TYROBP, U2AF2,
UBR5, UPF3A, UPF3B, VDR, VEGFA, VPS35, VSIR, VSTM2A, WNT16, WNT3, WNT3A, WNT5A, WNT6, WT1, YAP1, YTHDF1, YTHDF3, ZBTB7B, ZC3H12A, ZCCHC4, ZNF580, ZNF683, ZNF804A, ZPR1
